# CAGUCUG

Organism: Mus musculus
Source: miEAA, miRBase Seed family mature

microRNAs (1):
mmu-miR-3569-3p
